GO term: organophosphate metabolic process
Species: Canis lupus familiaris
Database: Gene Ontology annotations
Description: The chemical reactions and pathways involving organophosphates, any phosphate-containing organic compound.
Identifier: GO:0019637
Synonyms: organophosphate metabolism
Parent terms: is a phosphorus metabolic process
Child terms with annotated genes: fructose 6-phosphate metabolic process (9); fructose 2,6-bisphosphate metabolic process (4); phosphocreatine metabolic process (7); phospholipid metabolic process (276); nucleoside phosphate metabolic process (479); glyceraldehyde-3-phosphate metabolic process (8); ribose phosphate metabolic process (289); fructose 1,6-bisphosphate metabolic process (8); beta-D-galactose catabolic process via UDP-galactose, Leloir pathway (4); thiamine diphosphate metabolic process (4); pyridoxal 5'-phosphate metabolic process (4); molybdopterin cofactor metabolic process (5); inositol phosphate metabolic process (15); organophosphate catabolic process (174); glucose 6-phosphate metabolic process (21); D-xylulose 5-phosphate metabolic process (1); alditol phosphate metabolic process (12); organophosphate biosynthetic process (435)
Aspect: biological process
Further genes annotated only to more specific terms: 795
Evidence codes: IEA electronic annotation

Genes annotated directly (1):
- HK3 (hexokinase 3): involved in, IEA
